Organism: Drosophila melanogaster
Source: Gene Ontology annotations
Aspect: cellular component
Evidence codes: IPI physical interaction

Genes annotated directly (2):
- Cdk12 (Cyclin-dependent kinase 12): part of, IPI PMID:20952539
- CycK: part of, IPI PMID:20952539

GO term: cyclin K-CDK12 complex
A protein complex consisting of cyclin Kand cyclin-dependent kinase 12 (CDK12). Cyclins are characterized by periodicity in protein abundance throughout the cell cycle. Cyclin-dependent kinases represent a family of serine/threonine protein kinases that become active upon binding to a cyclin regulatory partner.
Identifier: GO:0002944
Parent terms: is a cyclin-dependent protein kinase holoenzyme complex
